GO term: oxidoreductase activity, acting on NAD(P)H, oxygen as acceptor
Species: Rattus norvegicus
Database: Gene Ontology annotations
Description: Catalysis of an oxidation-reduction (redox) reaction in which NADH or NADPH acts as a hydrogen or electron donor and reduces an oxygen molecule.
Identifier: GO:0050664
Parent terms: is a oxidoreductase activity, acting on NAD(P)H
Child terms with annotated genes: NAD(P)H oxidase H2O2-forming activity (15); superoxide-generating NAD(P)H oxidase activity (10)
Aspect: molecular function
Evidence codes: IDA direct assay

Genes annotated directly (1):
- Nox4 (NADPH oxidase 4): enables, IDA PMID:15322091

Further genes annotated to more specific terms (18):
- Fmo9 (flavin containing monooxygenase 9)
- Duox1 (dual oxidase 1)
- Ncf2 (neutrophil cytosolic factor 2)
- Cyb5r4 (cytochrome b5 reductase 4)
- Nox3 (NADPH oxidase 3)
- Cyba (cytochrome b-245 alpha chain)
- Nox1 (NADPH oxidase 1)
- Mical1 (microtubule associated monooxygenase, calponin and LIM domain containing 1)
- Mical2 (microtubule associated monooxygenase, calponin and LIM domain containing 2)
- Cybb (cytochrome b-245 beta chain)
- Pyroxd1 (pyridine nucleotide-disulphide oxidoreductase domain 1)
- Ncf1 (neutrophil cytosolic factor 1)
- Aifm1 (apoptosis inducing factor, mitochondria associated 1)
- Txnrd1 (thioredoxin reductase 1)
- Kmo (kynurenine 3-monooxygenase)
- Duox2 (dual oxidase 2)
- Nos3 (nitric oxide synthase 3)
- Fmo5 (flavin containing dimethylaniline monoxygenase 5)
